GO term: toll-like receptor TLR1:TLR2 signaling pathway
Species: Gallus gallus
Database: Gene Ontology annotations
Description: The series of molecular signals initiated by a ligand binding of a heterodimeric TLR1:TLR2 complex, followed by transmission of the signal by the activated receptor, and ending with the regulation of a downstream cellular process, e.g. transcription.
Identifier: GO:0038123
Synonyms: TLR2:TLR1 signaling pathway; toll-like receptor TLR1:TLR2 signalling pathway
Parent terms: is a toll-like receptor signaling pathway
Aspect: biological process
Evidence codes: IEA electronic annotation

Genes annotated directly (1):
- TIRAP (TIR domain containing adaptor protein): involved in, IEA
